Organism: Caenorhabditis elegans
Source: WormEnrichr library GO Biological Process AutoRIF Predicted zscore
Set type: genes predicted for the term from their co-expression with genes already linked to it

Genes (200):
scav-1, zmp-4, K07E3.4, vha-6, T02C5.1, cpna-1, C32F10.4, kola-5, math-3, fard-1, zipt-2.1, F41C3.2, adah-1, ads-1, swt-1, ccg-1, T28F3.8, ttr-46, nkb-3, ras-2, acl-7, ncs-2, pgp-3, F40A3.1, ttm-2,
brp-1, cyp-33C7, asm-2, clh-1, lfe-2, F40F8.5, rege-1, C27H5.2, F54D5.3, F46H5.7, C49A9.6, crim-1, F26A3.4, ZK1290.13, cest-25, ivns-1, hif-1, cah-3, Y43C5A.2, T19D12.6, ptr-24, spp-14, tre-3, gcy-28, rskn-2,
F46G10.2, gpd-3, dct-6, tre-4, C54D10.3, ttr-24, clec-1, F45D3.4, catp-7, nhr-14, spig-11, srdh-1, glt-1, aagr-2, mrp-1, cest-26, C08F11.13, lim-9, nhx-4, fshr-1, C44H9.5, acy-4, trak-1, ppm-2, F42G2.2,
fbxl-1, fut-1, egl-8, fat-4, ptr-8, F37C4.5, C05C12.4, oaz-1, math-26, itr-1, C18E9.9, cyp-34A9, gcp-2.1, K11D9.3, C26D10.6, R11F4.1, F21D12.3, msi-1, F55H12.3, nrfl-1, egl-44, ges-1, hpo-15, F28C1.3, pho-4,
B0303.11, nhr-5, Y73B6BL.31, ZK470.2, dlk-1, ace-2, F21A3.11, mfsc-1, asp-6, clec-65, Y51A2D.13, ZK1320.3, bar-1, hmit-1.3, lgmn-1, dhs-2, gtl-1, pes-7, F35C8.5, acs-17, nhr-27, lec-5, saeg-1, del-6, lys-8,
Y49E10.16, aagr-1, fat-6, drh-2, mgl-2, nlp-40, ampd-1, alh-8, vhp-1, C05D2.8, T01E8.1, plc-2, K03A11.5, unk-1, ceh-18, Y47G6A.5, azin-1, klf-1, D2030.2, sulp-7, T10B5.7, F07H5.5, ttr-25, cpz-2, Y15E3A.4,
pqm-1, nhr-126, itx-1, prk-1, ttr-44, K02D10.1, ifb-2, nhr-130, tax-6, Y32F6A.4, nhr-110, ctl-2, kcc-2, hir-1, fat-2, hacd-1, F32B5.6, glc-1, klp-4, R07E3.1, T21C9.6, srlf-32, pmt-1, sma-10, hlh-11,
pgp-11, acl-12, tps-1, asp-5, tps-2, T19D12.2, T12A7.2, str-176, smp-2, aakg-4, pcp-1, pbo-4, mop-25.1, ptr-13, M28.10, gob-1, kola-2, ipla-7, Y70G10A.3, npr-28, sma-4, F25E5.8, sulp-2, ncr-1, camt-1

Gene list: unsaturated fatty acid biosynthetic process (GO:0006636)
